central hypoventilation syndrome, congenital, 1, with or without Hirschsprung disease
Homo sapiens, GenCC gene-disease validity submissions

Identifier: MONDO:0800026

Genes (3):
- ASCL1 (achaete-scute family bHLH transcription factor 1): moderate (autosomal dominant, PanelApp Australia) PMID:14532329
- LBX1 (ladybird homeobox 1): supportive (autosomal dominant, Orphanet) PMID:30487221
- PHOX2B (paired like homeobox 2B): definitive (autosomal dominant, Ambry Genetics); definitive (autosomal dominant, ClinGen) PMID:9374403 PMID:10360575; strong (autosomal dominant, Labcorp Genetics (formerly Invitae)) PMID:23692929 PMID:25156769; definitive (autosomal dominant, G2P) PMID:12438263 PMID:12640453; 1 more
